Transcription factor: ZNF555 (zinc finger protein 555)
Species: Homo sapiens
Database: ChEA3 tissue library, heart
Content: genes co-expressed with the factor in samples of this tissue

Co-expressed genes (300):
IFT22, MTND1P10, RIMKLA, TRIM73, ELMOD3, AC069368.3, MLKL, LPAL2, ACOX1, FAM131A, FUT6, ZNF264, STMND1, GNE, ZNF626, CARF, CEACAM22P, PRAM1, RP11-570L14.1, TTL, HCAR1, ACTR3C, GPR63, CDC20B, PDZD9,
NDST4, OR51E2, RP13-644M16.4, AC004813.1, PTH2R, ZNF157, ARL5C, WBP2NL, WTAPP1, ARHGAP42P5, PHOX2B, STK32A, RP4-675G8.3, OR10J8P, RP11-339A11.1, USP17L6P, RP11-618I10.4, ATP6V0CP1, ZNF679, PSG11, MAGEA11, MSNP1, CTB-23I7.3, RP11-546B8.3, NPM1P24,
RP11-561N12.6, H2BC26, RP11-10G12.2, PSPN, LA16C-431H6.6, ATAD3C, RP11-80H5.5, TNFAIP8, SPDYE3, RUNDC3A, RP11-551L14.4, SIRPB1, BRME1, MARVELD3, POU2AF1, ALKBH2, SFTPB, SDSL, RP11-849H4.2, ZNF8, ZSCAN2, RP11-480I12.9, HENMT1, MYO5C, C10orf67,
LRRC69, RPE, IFT56, MISO1, AHI1, ZNF468, PALB2, UNKL, PSMG4, CSF3R, OGFR, ZNHIT3, LILRA2, ZNF200, GPR65, FRS3, TMEM52B, NARF, PEX26, SLC1A6, NPHS2, ETNK2, NGLY1, SLC39A4, ZNF767P,
IRAK1BP1, GCC2, ZBTB7B, SLC25A23, ANKRD42, NKAP, SCLY, FBXL20, DEMA1, AFG2A, PIK3CD, PSMA6, SLC4A1, SEH1L, NANS, MKNK1, CAMK1, CDAN1, BMERB1, GATAD1, DDX23, CCDC66, XPNPEP3, HUS1, NOL11,
SNX11, RNASET2, ATPAF2, RPAIN, AP4S1, AVL9, CERS5, COX11, PARP8, KAT14, RP11-10O17.1, SPN, TVP23C, MTG2, MOSPD2, RSBN1L, ZCCHC8, FHIP1A, UNC80, VGLL4, POMT2, WDR73, GIMAP1, GNAI3, ITGB2,
OSBPL10, SPRYD4, ZNF813, ZNF808, MRTO4, TROAP, CHMP1B, TSLIG1, SEMA6B, SMIM7, DTX4, LRCH3, MEGF9, RAB32, ARHGAP22, SNCA, ZNF471, GAREM1, PPP1R26P4, LSM7, FKBP11, DPPA4, ARHGAP28, COQ5, TMEM41B,
CCNB3P1, MX1, CDC5L, ADPGK, FLYWCH1, CYB561A3, HLA-F, MTAP, NLK, MKRN1, IPO11, WDR90, C19orf12, PCNX4, TLNRD1, HDDC3, NXN, TP53INP1, EHBP1L1, UBE2J2, CCDC12, ZNF506, PM20D2, NEDD4, VPS35L,
TESC, RBM5, FIBP, RASGRP3, RBM8A, MVD, PSEN1, ARHGEF6, IER5, RPS6KB2, ZBED5, TEN1, EIF2B3, KIAA0930, BLOC1S6, TANGO2, NFE2L2, RANBP9, NUP107, DHX36, KIFC3, IRAG1, UBE2Q1, COTL1, STARD10,
PI4KB, TMEM147, IFT80, FHIP2B, PDS5A, EPB41L5, CBL, FER, SHPRH, PRMT2IP, LGALS8, NSMF, ASPA, ELOC, RPL21, SPC25, ORAI2, RBBP6, PPM1B, ATOSB, TMEM59, TMEM123, ME2, PRKCB, ATXN3,
ABCE1, ZNF121, GTF2IRD2, HCFC1, EVI5, NOPCHAP1, RACK1, HBB, PGM5P2, MLLT6, CCNB1IP1, TMEM170A, NCOA1, GRWD1, TRIM33, EFR3A, STIP1, DCAF11, ZNF766, PTCH1, TMEM209, PYGL, CENPA, POLR2A, TXN2,
ELK4, RALGAPA1, ANK3, AK2, ATP6V1A, RIMKLBP2, GALR1, ACBD7, RPS6KA5, SLC26A8, ACTG1P9, ANKRD36BP2, CFAP74, RP11-402K9.1, RP11-386I23.1, MDS2, SLC27A5, KB-1980E6.2, RP11-820K3.3, NIBAN3, OTOA, SEC14L6, ANKLE2, AK7, FAM90A24
